Otitis Media
Homo sapiens, Harmonizome dataset DisGeNET Gene-Disease Associations

A otitis which involves inflammation of the middle ear. (Human Disease Ontology, DOID_10754)

Link: https://www.disgenet.org/browser/0/1/0/C0029882
Set type: disease
Association: gene-disease associations curated from genetic association studies
Measurement: genetic association by data aggregation from genome-wide association and other genetic association studies

Genes (168):
IL1B, FUT2, RSPH4A, NISCH, S100A9, CTSK, TRAP, ELANE, FLVCR1, CTSB, TNF, WAS, POLE4, SLC25A21, NBN, METTL8, FBXO11, IL5, SCGB1A1, CD247, ITGAL, MECOM, ITGAM, BTK, RPGR,
SFTPA1, DCLRE1C, TGIF1, S100B, PIK3CB, TLR5, BPI, NAGLU, TLK2, ITGA5, CASP1, NF2, CCL3, LMNA, ITFG1, CLCN7, CXCL8, CCDC39, FGFR3, SLC11A1, NCF4, IKBKB, DEFB4A, PIK3CG, RAG2,
AQP1, C7, SERPINE1, CCDC47, A2ML1, IL2RG, CRYGC, CASP9, CYBB, STS, BPIFA1, PIP, CAT, CYBC1, PIK3CA, POLD4, TLR2, SALL4, SNX10, SMC2, S100A8, MMP8, MIF, ATN1, PAX9,
CCL2, EYA4, NT5E, FGFR1, PHEX, SLC2A1, ITGB2, IL10, NOS2, MUC4, MMP2, E2F4, CBY1, ALMS1, MEFV, CD44, PAK1, PTPRC, TP73, SCN2B, PPP2R2D, RAC1, PYCARD, IDUA, SFTPA2,
CFAP97, MCPH1, MUC5B, S100A1, MUC5AC, PIK3CD, CXCR4, PNP, VPS51, PTEN, ADAMTS13, DEFB4B, NSD1, RAG1, IFNG, CD14, TLR9, CAPN14, MUC2, IL7R, IL6R, MUC1, IL6, CTSL, TNFSF11,
PORCN, CCR2, MMP9, MBL2, KRT5, RNF168, ENPP1, CASP3, TCIRG1, BTC, DHRS2, TLR4, DNAH5, CD3D, IL2, RPL38, OPHN1, TBX1, S100A12, LIMK1, DNAAF3, PACC1, PRX, KAT5, SH3PXD2B,
MPO, AQP8, NCF1, ABO, DUSP1, NIPBL, NCF2, CD3E, GALNT14, COL2A1, EDARADD, CD46, CYBA, VEGFA, TIPRL, IL1A, AKT1, JAG1
